Set: proton-transporting atp synthase complex, catalytic core f(1)
Species: Homo sapiens
Database: Harmonizome dataset COMPARTMENTS Text-mining Protein Localization Evidence Scores
Description: The sector of a hydrogen-transporting ATP synthase complex in which the catalytic activity resides; it comprises the catalytic core and central stalk, and is peripherally associated with a membrane, such as the plasma membrane or the mitochondrial inner membrane, when the entire ATP synthase is assembled. (Gene Ontology, GO_0045261)
Set type: cellular component
Association: protein-cellular component associations from automated text-mining of biomedical literature
Measurement: association by text-mining

Genes (29):
AURKAIP1, FAF2, DNAH8, PDCL3, ATP11A, MGAM, ATP5F1E, BFSP2, TXN, EIF5A, SLPI, PER1, MCOLN1, SERPINA6, SPX, F9, SULT2A1, SERPINA1, PCK2, PCK1, SRSF1, ATP5PO, PTGER4, CFTR, FBP1,
TNFSF13B, SHBG, DDX19B, CDSN
